Organism: Homo sapiens
Source: Harmonizome dataset ChEA Transcription Factor Targets 2022 (part 1 of 2)
Set type: transcription factor
Association: target gene-transcription factor associations from low-throughput or high-throughput transcription factor functional studies
Measurement: association by data aggregation

Genes (4153):
HIVEP2, ZMYND19, NAAA, PGAP4, HLCS, ZBED8L, TDRP, HAPLN4, SPSB4, GFPT1, LCA5, SLC31A1, RDH13, MFSD6, GM2A, SNRPG, FAM114A2, HIC2, EHMT2, ZC3H8, RNF38, DAXX, MAP1B, PTK7, TZMP1,
MCM3, TGOLN2, EWSR1, PPM1K, ZMAT4, BAZ1B, DPF1, ASAH1, TRIM26, PSMF1, CDK13, GINS4, XRN2, ZNF707, NCEH1, KAT2B, CMTM8, POLR2D, LZTFL1, BCS1L, TFE3, LPAR1, TRRAP, HACE1, DRC9,
FSCN1, SPCS3, EFHD1, ATP6AP2, NFKBIL1, CEBPA, GTPBP1, CLPTM1L, MRPL22, PJA2, ZSWIM2, KCTD15, FBXL17, NR4A3, CEP68, PXMP4, CPLX2, KLHL30, MICU3, RELB, ZNF704, PDCD6IP, CEP162, STKLD1, PPP5C,
CPSF3, ZNF79, GPRIN3, COX7A2, ME1, DCTD, UBE2V2, TUBA8, CCND3, OSGIN2, TCEANC, TMEM160, LIX1, MRPS18B, DNAJC5, CCT4, PDRG1, PEX6, MAT2B, MED12L, CCDC106, PES1, TXLNG, PYURF, NUDT6,
PSMD1, LAPTM4A, SFXN5, COPS6, GTPBP8, KHDRBS3, AGAP3, PTP4A1, RMDN2, VPS54, DUSP28, XRCC5, ZNF420, SOD1, THADA, TOR2A, GLB1L, KCTD7, LGALSL, FKBP1B, ASIC4, GNAQ, EIF1B, SLC39A4, SYN1,
PPWD1, CREB1, ARL4A, VAX2, DPH7, SCAF8, FLNB, ZC3H3, PAXX, ARF4, ZCCHC7, SEC23B, ANKZF1, MRPL30, SOX4, ELOC, BRPF3, UBP1, TTC7A, SCN5A, APOL2, SIL1, GPN1, DPYSL5, SERTAD1,
ARHGAP24, ENPP1, SLC7A2, BRD9, BBC3, TAFA4, PRKAR2A, PKIA, BIN3, MXD3, DBR1, RUBCN, VPS37A, RPL7L1, LENG1, NEU4, RHOA, MAP3K5, OPA3, CCDC174, C1D, LZTS3, TTLL1, ABHD14B, CAMKMT,
EDN1, RPS9, ALAS1, GET1, RNF216, BRD4, SDHAF1, ZNF471, MCM6, FBXW11, LZTR1, GFRA2, MDH2, ZNF470, GNAI1, MOSPD2, TBC1D2, SLC66A3, SLC35A1, KCNF1, GSR, SEMA3D, MATR3, CC2D2A, SNX9,
SPIN3, PDE7B, MAP4K4, SNX2, SH3PXD2B, ZNF468, EFR3B, FAM13B, CERT1, ICA1, ABHD1, KLHL32, STK11IP, HSD17B8, ABCA2, PPDPF, HSDL2, ATP13A1, KLHDC8B, UQCRC1, ZNF282, SIGMAR1, CRTC1, TAF7, COQ8B,
CASD1, MEPCE, NUDT12, TMEM39A, NDUFB9, NDUFA1, ERCC2, CLASP1, MRPS27, FAM53C, RPL36A-HNRNPH2, ZNF596, WDFY3, VPS28, MRPS17, FSD1L, ADD2, CIC, MIMS2, FAM120C, MORN2, GNAI2, VCP, MAML3, CPXM1,
ZNF506, MRPS12, LARP1, FBXO5, SETD4, TAB1, ARMCX6, ZC3H6, HPS3, LNPEP, PRKACA, UFD1, GTF2IRD2, SNX12, ZNF160, UBE2D4, KLF3, LCORL, PHF21B, PDHB, MPHOSPH10, SHROOM1, H2AC7, RNF139, SCO2,
DPP7, ANKLE1, POPDC1, ZNF738, DBNL, CHMP7, ZNF451, AKAP8L, BET1, NIPSNAP1, WDR35, GRB10, PSIP1, PSCA, UBR5, ZRSR2, ZXDB, ZNF639, CMSS1, NAB1, HS6ST2, CSTB, ERCC8, R3HCC1, GCK,
SMIM8, MAK, GNG11, MAD2L1BP, RAD23B, TUT7, RPL30, DGAT1, EFCAB12, INSIG2, MCM7, DNAJB5, PKD2, XPNPEP3, FAM151B, UIMC1, BLOC1S4, MED28, DCAF12, EIF4ENIF1, PCGF3, ZSCAN23, HELQ, GLB1, ITSN2,
HOXD9, OPA1, PDIA6, PPID, CDH10, TRIOBP, SLC27A5, CACNA2D1, MYBL1, RAPH1, TWIST1, HIBCH, PPP6R1, GYG1, DMXL1, CNBP, UBA1, RGS14, EML2, MYL5, USF3, ELP3, PLSCR1, ALDH1B1, NUP210,
IWS1, RELL2, POFUT3, CLPSL2, ATPSCKMT, STOML2, DTD1, RPL39L, COMMD1, ZNF783, IFT172, ZNF473, KDM4C, SETMAR, FUZ, BYSL, WFS1, MINDY4, AP1M1, SAMM50, TET2, ZBTB10, TNFAIP8, ANKDD1B, ZNF333,
OGG1, ARHGEF39, SH3BP1, CBFA2T2, FSTL4, RRBP1, SNX5, TACR1, RHOQ, ZNF610, COPB2, PROS1, KIF16B, EIF4H, ZNF8, CCDC71, LRRC34, PTPRK, H2BC5, SLC75A1, PDS5A, MPLKIP, ATIC, ELMO1, ZSCAN26,
MRAS, H4C9, POGLUT1, LRRC75B, KLHDC3, OGDH, PATZ1, TBL2, FOXP4, TMCO6, ALG12, TRIQK, EMID1, POFUT1, RPL13A, EFNA5, ARHGEF3, SLC25A37, UBXN2A, RPL28, MDC1, FOSL2, POLD1, DERL1, PHF19,
MYH2, CNOT10, ZDBF2, TXNDC9, CYTH2, TTC14, SLC25A13, TMEM128, KCNJ6, SOX7, AP3B1, ENTR1, TFG, PHTF2, EPB41L2, SS18L1, GRSF1, RADIL, SLC16A10, NOD1, BCAT2, MEN1, PRICKLE2, RAP2C, TIMMDC1,
DPY19L4, PJVK, GOLGA4, AFF1, ZNF428, TIPARP, MIGA2, MAPK8IP2, FCHO2, AP1AR, MYNN, TEX10, RAB14, RAD54B, MRPL41, ULK4, ITPA, TXN, CCNH, EIF3L, CSNK2B, SRSF7, GDF1, PCYOX1, PDAP1,
THUMPD2, PTGER1, GALNT13, RBBP9, ACTN4, SEMA3F, SPIN2B, AFG1L, LYN, CCDC107, GNL3, MAP7D2, PLB1, RHBDD2, AGPAT2, TBC1D22A, NHLRC1, CHCHD2, FZD6, CDKN2B, EIF1AX, TMEM150C, EPHA7, DCUN1D4, TCERG1,
RABL2B, KPNA4, ARL5A, SLC25A46, NCAPG2, AIFM1, TNPO1, BACH1, PIK3R4, RPS6, TYW5, PPARG, SLC35F5, IFT122, PDSS2, UBASH3A, DDX31, PRR14L, UGCG, DGKD, LTBP4, TBC1D14, ZNF550, RFC4, NFXL1,
RRAGB, CDC37L1, ZNF273, SLC4A7, ZNF184, HOXD13, NIFK, CLINT1, DLX6, STK26, NEFH, GRHL1, STAT1, DYNLL1, CUL7, MOB3B, ST3GAL5, ASAP2, INSYN2B, POLN, H1-5, ZNF324, ANKRD6, TUBGCP6, CDPF1,
MRPL39, SPATA4, UBE2D3, PRRC2A, PPM1F, SMS, SNRNP200, PABPC1, DDX17, XRCC2, MACROD2, FAM221A, ZNF616, YIF1B, SET, GLIPR2, SLC18A1, IRF1, ARID4A, PWP2, HRH3, TMEM87B, ZNF112, TMEM161A, FAM47E,
RALYL, KANSL3, THAP6, MTRF1L, SOS1, C2, STT3B, TMEM130, ZNF197, BEND3, ZDHHC14, KIF6, ENOX2, SRRM3, PTPN4, ZNF544, DIPK1B, ELF2, TXNDC5, ADAM23, PDP1, MTCL3, DPY19L1, SYNE1, AZIN1,
SUN1, TYW2, COL20A1, EIF2S3, TRAF3IP2, DUSP18, PPP1R9A, RPS11, RPL12, GLI4, CYB5R3, DCAF15, TLX2, SMN1, BCKDHB, ADCY1, CEP120, ARB2A, BRD3OS, MAD1L1, CIZ1, TIA1, NFKB1, SLC1A3, FBXO36,
PBX4, RMND1, RPS7, GPR27, HMX1, EGR4, CHCHD10, CCDC149, ELL, FRMD4B, MAFK, FBLN1, PCDHAC1, SBDS, MTIF2, HMGXB4, NR5A1, DYRK1B, ERC2, FNTA, DLX2, SEC24D, ZKSCAN3, ZNF235, CNNM3,
MFN1, TFDP2, HSF2, MECOM, ZNF2, KHDC1, BCAP31, SMURF1, IMMT, TATDN2, TBP, NUCLEOLIN, LRFN2, OLA1, PGBD1, RIBC2, MAP6D1, MTHFD2L, MICAL3, UBAP2, GMPR, MAP1S, SMPD2, AP2M1, LANCL1,
GAREM2, LSG1, KRCC1, CDC5L, LSM14A, WDR12, HSPBP1, TBL1XR1, PANX2, CPOX, TRMT11, BEX4, ZNF837, ZSCAN5A, TBCCD1, SLCO5A1, EYS, MRPS26, RPS19BP1, RAB28, BIRC7, CACFD1, FBXO16, GPR63, TGFB1,
ZNF318, ZNF540, TSNARE1, RFX1, NAA80, ALDH7A1, CSRNP1, U2AF1L4, CLASP2, ENC1, PTTG1IP, SYAP1, NOXA1, RNF13, RPL35, CACNA1B, OXTR, PMPCA, SPPL2B, GPSM1, PITPNB, MXD4, ZNF329, RPL29, TRA2B,
MYORG, PIP5KL1, PPP1R18, USF2, NKTR, CEBPG, AGPAT5, PVR, SLC25A17, PLXNB1, AGGF1, ATF6B, CSNK1G3, PYGB, ZNF212, ETFB, PNPT1, EXOC6B, MST1, FBXL7, CCNG1, ITM2C, LRATD2, CBS, PURG,
PRRC1, FAM13A, BMPR2, NFX1, PGAP1, PRELID2, PYCR3, CUL4B, SIRT5, ZNF385D, POU4F2, FAXC, ATG16L1, TBC1D13, PPP1R3B, FAIM, HEMK1, SIX5, CHRAC1, COL6A2, ZNF660, KIFC1, MTERF1, FANCL, DCTN1,
TIAM1, PAQR8, IFT74, AMZ1, INSIG1, PTRHD1, YWHAQ, ZNF620, ATP5MC3, RNF168, NCOA2, SPINK4, DBN1, MED30, KCNK5, HDAC11, XIAP, EYA4, ARMC2, CCDC110, PHF8, RIBC1, CETN3, PSMD2, ZNF880,
SALL4, RPF2, EGFR, UQCR10, MORC3, DENND6A, SYP, PRRC2B, ZNF45, DPY19L3, KHK, SYNPO2, ZNF484, RNF144A, EIF4EBP1, PIM3, HBEGF, LIFR, ZBTB43, LGALS13, BNIP1, CENPA, COLEC11, KMT2B, SPICE1,
RAPGEF6, POLR1A, IRAK2, STMN3, ORC3, RPL32, UTP23, CYP7B1, RPL37, ETAA1, FBXL5, CTNNA2, METTL14, ZFAND2B, SYMPK, EFHC1, RTL5, SEPTIN7, ST3GAL1, PPP2R2B, CLTCL1, NAA10, CAMK2D, JAKMIP1, TMEM184B,
MAN2A1, FHIT, PRIM2, SNX8, FAM184A, LRRC1, SPDL1, ASXL2, SLC7A14, TRMT61B, ZFAND5, C1QTNF2, MAP9, FZD3, CCDC13, MRPL19, CCNA2, ZNF394, SPIN4, LYPLA1, PPIL1, NPM2, NFIB, ZNF280C, CNOT3,
MICALL1, SSR3, STAG1, WDR19, PGAM2, BIRC6, COMMD10, HMGA1, IDH3B, A1BG, TPD52L1, SRFBP1, KLHL24, YIPF3, BRPF1, GNL3L, ATP6V1B2, WDR27, GALNT7, PSPH, PDCL3, ATR, HDAC4, UGGT1, KLHL22,
ATF4, SELENOW, LDAH, ASNSD1, ARPC2, ANAPC2, YIPF4, MYRIP, IGF2R, CST3, GTF2IRD2B, TADA2A, CNTRL, NUCB1, ANKRD37, TRAIP, NHSL2, MRPS10, AP3S1, CCNI, RPS20, RPP25L, RAB33B, BICD2, SMARCAD1,
UBA3, NADK2, SLC12A7, JPH1, ELAVL2, PIM1, UHRF2, DMTN, RNF215, LOC391322, REV3L, ACTRT3, BCL6, BID, DNAJB2, FARS2, SF3B6, SRSF3, SEZ6L, ABCC10, PM20D2, GPC1, HAUS6, RING1, CNGB1,
CMC4, ANKRD17, SEC24A, TEX264, PANK2, SYNE4, ESYT3, INKA1, ATOX1, GSK3A, TRAPPC9, FAM86B2, KLF7, ZFAT, USP4, NDUFB11, TMEM50B, PPP4R3B, TBC1D19, NDUFS6, CENPC, GLS, PTPRD, CLCN5, PPP1CB,
UQCRB, ERCC6L, RBM15B, HPCAL1, DAG1, BAX, TMBIM1, PTAR1, SLC2A11, NELFA, DQX1, PCNA, UQCC5, PCLO, ACTR3C, BAK1, TP53INP1, EPCAM, FAM149A, HIP1, PACRG, ZNF460, CYP4V2, SLC38A9, RALGAPA2,
CENPW, ACTR3, ESS2, MED9, SLCO4C1, RPL22L1, GMPS, LNPK, RUSC2, THSD7A, GNA12, NKIRAS1, RGL2, RAE1, NSA2, BDH2, EBAG9, GEMIN8, BRD2, NUP43, TRIM59, SPTAN1, SLU7, SUB1, TPD52L2,
EXOSC7, SRI, FBXO7, HACL1, SERPINE2, TTC21B, PFDN4, SH2D2A, ZCCHC4, SYN3, ZNF614, FAM184B, MTSS1, RBM45, PLCD1, SURF6, SP4, GOLIM4, PPP3CC, PPP2CB, SUPT3H, USP42, EML6, TRUB2, TMEM74,
FTSJ1, PIGO, XBP1, TFRC, HSPA1B, SUMF2, POLR2B, ANKRD46, NUDT18, OTX1, ZNF7, MEGF8, DENND3, PFDN6, NUDT16, NPM1, ZNF253, NSG2, STK35, DNAJB6, UBE2E1, NUDT2, ZNF230, HSPA4, HBS1L,
EXTL3, PIM2, RRP7A, ST6GALNAC6, CCDC127, UBE2S, TTLL11, TIMM8A, OARD1, ACSL3, ADARB1, IGSF11, STK38, SNX24, ARPC1B, PRMT2, NDUFV3, TMEM131, REEP4, ZNF793, SLBP, SENP6, LMBR1, SLC36A1, TSEN2,
ZNF724, ADGRF3, NR2C2AP, DTWD2, CCDC171, SHROOM3, ZNF30, FNBP1, TAF2, NR1H2, IMPA1, SLC26A6, SNX18, DIS3L2, FCHO1, ATF5, ZNF343, CDK20, HEXB, CHCHD5, TLE4, CHST8, CLDND1, AAMP, TRMT6,
MCUR1, RHEBP1, PPP6C, RFX3, DCUN1D1, NOM1, PPM1G, TMSB15A, ANTXR2, CLSTN2, MRS2, TIGD4, TSLIG3C, CHST2, ERV3-1, SH3KBP1, FAM133B, STK39, GTF3C3, EHMT1, MALSU1, ZFR, UBXN7, PRDM8, DDT,
B3GNT5, PIGZ, SLC35E4, ZNF816-ZNF321P, TMEM14A, IFNAR2, GFM1, LMAN2, STRADB, SQLE, UAP1L1, PDK3, SEPTIN3, EID2B, NRG1, ZC3H7B, LAS1L, GPATCH11, TMEM33, MTHFD1L, RNF103, USP45, GEN1, TMEM250, MFAP3L,
GULP1, ARPC1A, CCNE2, ZBTB9, RMND5A, SPRY4, ASTE1, TMEM214, FER, ZNF649, MSL2, PLEKHA8P1, COPE, ZNF461, H2AC6, ZNF34, SNAP25, PDZD2, LMTK2, MLH1, POLR3H, SNAPC3, FKBP7, ATL2, TSN,
RPL14, NUP42, TRIB1, LRRC24, LSM2, PPP1R11, MTBP, TASP1, EMC3, DCP2, RAB2A, MTERF4, SLAIN2, PURB, CDK19, ZNF525, SSB, GFOD1, RBPJ, DTNB, CATSPERG, CEP135, PIR, EIPR1, H1-4,
MAPRE1, RANBP17, WDR6, ASB1, ARHGAP21, MELTF, ZNF502, FANCC, RBM43, PCBP3, RBM6, ZNF589, NPDC1, RAD17, SNRNP48, MCCC1, SORCS2, ZKSCAN8, HOMER1, PAPOLG, PPARGC1A, NEK1, DTX2, PSMC4, PEX1,
DDX39A, HSD17B10, ADAM22, HDAC2, FBXO46, ADAMTSL2, SDCBP, SCARF2, CMTR1, STOM, STK36, POLE4, PDE4D, P2RY1, RPL8, PKDCC, ANO8, SLC44A1, ZNF696, ATG7, ATP11B, MRM2, FMR1, GSTT1, EMB,
SMAD5, ASCC2, PBK, MAGI2, SERP1, ARL10, NFKBIZ, NEK4, BNIP3L, EPHX2, TMEM191C, FBXO11, EEFSEC, NOL6, NCAPH, LARP1B, P4HTM, RUFY3, RPS3A, TTK, XPO7, SH2D3C, MTX2, CYC1, QTMAN,
ISM1, TRIM36, CPSF4, PI4K2B, CUL3, NDUFB7, NR3C1, ZNF565, RYK, KIF15, SDC2, PLCB4, ZNF582, SNRK, PDCD2, CCDC125, SF3B4, SLC60A2, INHA, SCAI, SF3A1, MTFR1, TM2D2, RMND5B, CCNG2,
SPCS1, HACL2, PDLIM7, GGCT, CCNE1, PSMB7, YDJC, BRK1, MYO6, LBX2, TTC33, OTULINL, NAGA, SMARCC1, HMGN3, CDK5, SLC31A2, RAB6B, ARHGEF9, ZRANB3, TMEFF2, ZSCAN18, ASNS, ACER2, INSL6,
NISCH, MRPS6, ACO2, PLOD2, IFRD2, SMARCAL1, C1GALT1C1, CLDN11, TTLL9, HSD17B11, MOB1B, HCRTR1, STX1A, NOL10, DUSP2, SLC25A36, PACRGL, NXPE3, MORF4L2, KATNA1, TSTD3P, OXCT1, TRAF1, COL6A5, VEGFA,
RPL39, NUP155, TMEM131L, HEY1, HES1, TRAPPC2B, UGT8, CLK1, IARS1, ZNF529, PTPRA, ACOX3, KCNIP4, DSCC1, GNPDA2, AMD1, LHFPL2, POLA1, SLC25A12, LOC93622, DDX18, PPP1R3D, RBAK-RBAKDN, TMEM70, VHL,
GPD1L, SLC35A5, HES6, MAST4, ANO10, FRMPD1, HSPE1-MOB4, ING5, NUDT11, ZNF3, AKAP8, POLR2H, ZNF512, LFNG, ALDH5A1, PPIL3, ATG4B, ENY2, AP1S3, CWC27, ZNF114, GCAT, ZNF804A, ASS1, FBXO4,
PRRT3, NOL3, SLC17A5, SUV39H1, PRSS50, NEFM, SLC40A1, SHB, HS1BP3, ZSCAN9, DHFR, H2BC13, RXRB, PSMG1, NACAD, RBCK1, RTL6, SETD9, TRAM1, IL6ST, TFEB, BRIX1, TBC1D25, REPIN1, ZDHHC11,
NDUFB6, SETD7, ALS2, USP25, ZNF417, KLF4, MAP3K20, ERI1, CCNB1, UTS2B, DENND4C, LANCL2, RFC2, UNC5C, DDX41, MTAP, ZBED8, HNRNPD, CDC25B, MBD1, SPOCK1, PPIL6, OPRL1, GTF3C5, AGPAT4,
DNAJC27, WDFY1, CERKL, PACSIN2, IDS, CNOT11, KIDINS220, KLHL41, RTL8A, GET4, RPS6KA2, TUBB4B, SNX3, DIDO1, GNPDA1, CFAP61, PCMT1, VSNL1, MCM4, HTATSF1, RPS4X, TRIM2, PLA2G6, NDFIP1, MAGI1,
NUDT9, GRIK2, SOX12, ACKR2, DVL3, BCL2L11, UBE2D2, ARMC8, CPT1C, IGF2BP3, PTPN23, CAAP1, CDK5RAP1, PRUNE2, HINT3, ZNF543, USP53, LAMTOR4, MITF, ENTPD6, TSC1, CACNA1D, UBR3, ADRB2, ZNF638,
EIF3E, HGSNAT, PDCD2L, ZNF285, PHF3, CITED1, MKRN2, RELL1, MRTFA, SLC25A51, PTK2, LYNX1, MED26, ERICH6, DAAM2, ABCA12, IRAK1BP1, PEX2, ABT1, IQCE, TMEM91, NXPH1, ABHD11, SLC25A25, ANKRA2,
ZNF775, TSLIG3A, COA1, SRXN1, KPNA5, ZP3, CARD9, ATXN10, TMEM185B, CFAP36, ATP7A, SRPK1, NREP, MID1, PIP4P2, STPG4, NF2, ZNF585B, TRIM14, TRPC1, SGTB, BARD1, CXXC5, CRNN, VCAN,
HECW2, JAKMIP2, VDAC3, CERS6, THOC2, GOLGA1, WDR45, RPL18A, GSTA4, POC5, CDKN2AIP, RALGPS1, SF3B5, FAHD2A, GOLGA2, GNAZ, KCNB2, SUGP2, GPATCH1, ATAD2, RSPH14, DDRGK1, SFXN1, WDR17, ASMTL,
ZNF165, IDH3G, ACSL4, STAG3, ARHGAP4, MAP7, CBX3, ODC1, CYFIP2, DHX36, POLR1B, DKC1, STAU2, RFK, RTN4R, NECTIN3, JAG1, INSM1, CNKSR2, SMARCD3, PRKAA1, APEX2, SLX4IP, NPPC, PREP,
ERCC3, YEATS2, PTRH1, ABHD14A-ACY1, CGGBP1, ACVR2B, CAD, RRP36, HMGXB3, CNTFR, PLEKHF1, ZNF416, DEPTOR, ABI2, METAP1, SRGAP3, TRERF1, AGBL5, AGAP1, SLC25A4, GAP43, LSM6, MOV10L1, APOBEC3G, BBS9,
ARL6, TUSC3, TOMM40, ZBED4, RAPGEF5, NOAZFP, TTC39B, FOXN2, ERMARD, NBEAL2, POLR3F, CRPPA, ZFP82, CCDC146, HDAC6, PCDH1, SEPTIN11, FAT1, KIF3A, UGP2, RNF24, E2F6, ENDOG, SCRIB, EIF2AK2,
TBCC, ZNF345, ASPHD2, MAPKAP1, HGH1, EGFL7, RFTN1, ZNF595, LARS1, SLIT1, CCT8, PDLIM5, NT5DC2, PRELID1, MICALL2, RPL35A, DYNC1LI1, GPR150, GDF9, SOCS5, TTLL3, SNRPD3, UBTD2, ALG3, PREB,
SLC9B2, PRKCG, KIAA0930, XRCC6, MCAT, FASTKD4, ZNF16, ZNF283, EMC2, LHX2, GLE1, FBLL1, SMIM13, SCLT1, TSR2, SRP72, AP1S2, EIF4E, EPHB3, RMDN1, ISOC1, TOM1, MYADM, BDH1, CD72,
MYH9, ABCC5, SLC27A1, RBSN, SLC39A10, RAB3C, RAP1GDS1, NCKAP1, FZD9, EID2, TRAPPC12, CCNC, CCDC50, ZNF446, MZT2A, TOR1B, F8, ZNF579, CNOT8, TBC1D5, ITGB8, NUS1P3, ZBED11, TEF, ZNF320,
YPEL1, XYLB, PPP1R12C, CSPP1, SPRY1, TMSB4X, IFT54, TSHZ2, SUMO1, ZFP64, UTP14A, CDKL2, PRSS3, CCDC191, GRHPR, HOXD11, IQCJ-SCHIP1, MLLT3, OGFR, ELOVL5, ZNF628, MRPS5, LENG8, RALGDS, HSP90AB1,
FAM43A, SERF1A, CCM2, NCAN, MORN5, ARSA, LTN1, RAD50, CD274, NEIL3, GPI, BNC2, GIPC1, MAPK12, BOP1, APTX, MTRES1, RPIA, UBE3D, SBF1, UBAC1, HERC3, RRM2, MYB, RWDD2A,
TRIM27, SMC4, ABCF1, INTS9, SNAI2, VPS8, TAPT1, UBA2, FLOT1, FAM117B, AMMECR1L, CITED2, PSAT1, EIF3D, PPM1L, CHPF2, RDH10, GALNTL6, TIGD1, GIGYF2, XPO1, FAM161A, FBXW7, RIOX2, DNAJC25,
PDHA1, ZNF83, ZBTB5, ZC4H2, RNF7, PHC3, OGFRL1, GNB4, OXSR1, KLHL2, ZNF787, FAM193B, NUDT19, ATF2, MAP4, PRSS12, NCALD, SMTN, ATP6V1C1, COLGALT1, EXT1, KRABD4, ISYNA1, MVB12A, MCM5,
PUM3, PINX1, CNTLN, TLK1, TBX20, CABIN1, ZNF623, FBL, WDR70, VKORC1L1, SMIM29, BAGE, TAF1B, SEC22C, SLC12A9, CTHRC1, PPP2R3B, DGUOK, NSUN5, DPYSL2, FAM169A, SCN9A, DUSP4, PPP3R1, ZC2HC1A,
SLC71A2, FOXO3, ANAPC10, PILRB, POLM, VARS1, ZNF14, ZNF611, ZNF621, LIN7B, HERPUD2, SELENOK, CCDC39, TNIK, ANXA4, CRKL, EZR, MPST, STMN2, DNAJC10, RIC1, PTTG1, PHOX2A, MARCHF6, SSC4D,
G3BP2, DIMT1, ZFP30, PDGFRA, SLC25A1, MAPK1, ANKRD31, CRHR2, SLC25A20, CEP70, DCP1A, DIPK2A, TAMM41, CARTPT, POLR2F, PGM2, MBTPS2, IPPK, POMK, SSBP4, MOCS1, PGGT1B, SUCLG2, PPIL4, FBXL6,
CCDC148, XXYLT1, AK9, GOLM1, SEMA6A, AMIGO3, PSMA2, PFN4, PTPRN2, DHX34, FAM124B, RAC1, PNPLA3, UTP3, H1-0, RIOK2, IFNAR1, RC3H2, CDC25A, AKIRIN2, SFMBT1, ZNF510, TSPYL4, ZNF28, ATP6V1A,
ADAMTS13, MTRR, ECH1, AVL9, BCOR, MMS22L, UQCC2, MRPS28, TMEM64, NFE2L2, ZNF680, KGD4, JAK2, PDE5A, ZNF708, CERCAM, CAGE1, NRIP1, LSM4, GTPBP10, NBEAL1, CTNND2, PTGES, SIRAL2, LRCH3,
IGFBPL1, TPM4, ING2, FAM91A1, NABP1, DDAH2, SHQ1, GUCY1A1, DTYMK, PLK4, YWHAH, MTMR12, HEY2, PARL, ACTB, ERCC1, RSPH10B2, THAP1, ARSK, TMEM268, PRRX2, EIF5B, DXO, ZNF391, CARD10,
EHHADH, PCOLCE2, VOPP1, USP37, ISY1-RAB43, C2CD2, EIF5A2, SRP19, RPL10, MOGAT1, CLTB, PHF20L1, USP40, ZNF221, SEMA4F, PLCL1, NSUN2, HNRNPLL, TUBB2A, PCYT1A, COX7C, ZCWPW2, NEIL2, NDUFC1, RASL11B,
DPP6, PHYHD1, AMH, UPF1, HPSE, GNB2, SLC33A1, MPV17L2, KLHL13, JADE2, ERLEC1, KLHL23, SH3GLB2, ARFRP1, ORC4, RIDA, CAPN7, IFT70A, ZSWIM6, ZKSCAN5, SLC35F6, TBCA, GLRB, MED7, NIT2,
MRGBP, NR6A1, PCMTD1, NBAS, ZBTB45, INTS1, FASTK, SLC18B1, PLPP5, LHFPL4, DRG1, STEAP3, NPHP3, CGREF1, GMCL1, SRRD, PRPF31, QRSL1, SCHIP1, RCL1, DNAJC18, NBN, PLRG1, MBOAT2, WTAP,
TMEM18, RBM27, GOLGA7, CD164, RPL10A, ARHGAP18, NDUFB5, PRAF2, TANC1, RAB3A, ATP10D, VDAC1, NCKIPSD, XTBD1, NPRL2, SCRN1, CRB2, FBXL2, FZD1, RPL31, PRAME, SPAST, LSM11, ABHD16A, KDELR1

Gene list: MYC-30127528-KELLY-HUMAN-BRAIN-NEUROBLASTOMA
Study: PMID:30127528
